Golgi cisterna membrane
Mus musculus, Gene Ontology annotations

The lipid bilayer surrounding any of the thin, flattened compartments that form the central portion of the Golgi complex.

Identifier: GO:0032580
Synonyms: Golgi apparatus cisterna membrane; Golgi stack membrane
Parent terms: is a organelle membrane; part of Golgi cisterna
Child terms with annotated genes: Golgi cis cisterna membrane (4); Golgi medial cisterna membrane (1); Golgi trans cisterna membrane (2)
Aspect: cellular component
Evidence codes: IBA biological aspect of ancestor; IDA direct assay; IEA electronic annotation; ISO sequence orthology; ISS sequence or structural similarity

Genes annotated directly (9):
- Golga2 (golgin A2): is active in, IBA | located in, ISS; ISO
- Atp2c1 (ATPase, Ca++-sequestering): located in, IDA PMID:19793975; IEA
- Rab21 (RAB21, member RAS oncogene family): located in, IEA; ISO
- Tmem87b (transmembrane protein 87B): is active in, IBA
- Tmem115 (transmembrane protein 115): is active in, IBA | located in, ISS; IEA; ISO
- Gphr (golgi pH regulator): is active in, IBA | located in, ISS; ISO
- Nucb1 (nucleobindin 1): located in, ISO
- Bcap31 (B cell receptor associated protein 31): located in, ISO
- Tmem87a (transmembrane protein 87A): is active in, IBA | located in, ISS; ISO

Genes annotated directly: located in, IEA (64):
A3galt2 Abo Aph1a Arap1 Asap2 B3galt6 B4galnt3 B4galnt4 B4galt1 B4galt2 B4galt3 B4galt5 B4galt6 B4galt7 Cant1 Chpf Chpf2 Chsy1 Chsy3 Cog3 Csgalnact1 Csgalnact2 Fut1 Fut2 Fut2b
Fut4 Fut7 Fut8 Gal3st2 Gal3st3 Gal3st4 Galnt1 Galnt2 Galnt3 Ggta1 Gltd3 Golga3 Golim4 Golph3 Golph3l Hace1 Iigp1 Inpp5e Mgat3 Mob4 Nagpa Nsg1 Nsg2 Pitpnm1 Psenen
Sar1a Sar1b Scfd1 Slc30a5 Sort1 St3gal1 St3gal2 St3gal3 St3gal4 St6gal1 St6gal2 Tmed2 Tmed3 Uxs1

Further genes annotated to more specific terms (3):
- Atl1 (atlastin GTPase 1)
- Sgms1 (sphingomyelin synthase 1)
- Slc30a7 (solute carrier family 30 (zinc transporter), member 7)
